cell differentiation in hindbrain
Canis lupus familiaris, Gene Ontology annotations

The process in which relatively unspecialized cells acquire specialized structural and/or functional features that characterize the mature cells of the hindbrain. Differentiation includes the processes involved in commitment of a cell to a specific fate.

Identifier: GO:0021533
Parent terms: is a cell differentiation; part of hindbrain development
Child terms with annotated genes: cerebellar Purkinje cell differentiation (3); cerebellar granule cell differentiation (4)
Aspect: biological process
Evidence codes: IEA electronic annotation

Genes annotated directly (1):
- NOG (noggin): involved in, IEA

Further genes annotated to more specific terms (7):
GRID2 FAIM2 CEND1 OPHN1 CBLN1 FOXP2 PROX1
